# CLRN1-AS1

Organism: Homo sapiens
Source: Enrichr library lncHUB lncRNA Co-Expression
Set type: genes whose expression correlates most with the named gene across public RNA-seq samples
Resource: https://amp.pharm.mssm.edu/lnchub/

Genes (100):
- ABCB4 (ATP binding cassette subfamily B member 4)
- ACSM5 (acyl-CoA synthetase medium chain family member 5)
- ADH1A (alcohol dehydrogenase 1A (class I), alpha polypeptide)
- ADH4 (alcohol dehydrogenase 4 (class II), pi polypeptide)
- ADH6 (alcohol dehydrogenase 6 (class V))
- AGMO (alkylglycerol monooxygenase)
- AK6 (adenylate kinase 6)
- ALAD (aminolevulinate dehydratase)
- ALAS1 (5'-aminolevulinate synthase 1)
- AMHR2 (anti-Mullerian hormone receptor type 2)
- ANGPTL3 (angiopoietin like 3)
- AOX1 (aldehyde oxidase 1)
- APOA5 (apolipoprotein A5)
- APOC4 (apolipoprotein C4)
- AQP11 (aquaporin 11)
- AQP9 (aquaporin 9)
- AS3MT (arsenite methyltransferase)
- ASH2L (ASH2 like, histone lysine methyltransferase complex subunit)
- BCO2 (beta-carotene oxygenase 2)
- BORCS7 (BLOC-1 related complex subunit 7)
- BORCS7-ASMT (BORCS7-ASMT readthrough (NMD candidate))
- C8A (complement C8 alpha chain)
- CDO1 (cysteine dioxygenase type 1)
- CIMIP2B (ciliary microtubule inner protein 2B)
- CLRN1 (clarin 1)
- COQ10A (coenzyme Q10A)
- CPN2 (carboxypeptidase N subunit 2)
- CSAD (cysteine sulfinic acid decarboxylase)
- CYP11A1 (cytochrome P450 family 11 subfamily A member 1)
- CYP11B1 (cytochrome P450 family 11 subfamily B member 1)
- CYP17A1 (cytochrome P450 family 17 subfamily A member 1)
- CYP21A2 (cytochrome P450 family 21 subfamily A member 2)
- CYP2C19 (cytochrome P450 family 2 subfamily C member 19)
- CYP2C8 (cytochrome P450 family 2 subfamily C member 8)
- CYP2C9 (cytochrome P450 family 2 subfamily C member 9)
- CYP2E1 (cytochrome P450 family 2 subfamily E member 1)
- CYP3A4 (cytochrome P450 family 3 subfamily A member 4)
- CYP3A43 (cytochrome P450 family 3 subfamily A member 43)
- CYP4F2 (cytochrome P450 family 4 subfamily F member 2)
- DNAJC25 (DnaJ heat shock protein family (Hsp40) member C25)
- EBP (EBP cholestenol delta-isomerase)
- ECI2 (enoyl-CoA delta isomerase 2)
- EPHX1 (epoxide hydrolase 1)
- ETFBKMT (electron transfer flavoprotein subunit beta lysine methyltransferase)
- F7 (coagulation factor VII)
- FDX1 (ferredoxin 1)
- FDXR (ferredoxin reductase)
- FMO3 (flavin containing dimethylaniline monoxygenase 3)
- GRPEL1 (GrpE like 1, mitochondrial)
- GSTA3 (glutathione S-transferase alpha 3)
- GYS2 (glycogen synthase 2)
- HAGH (hydroxyacylglutathione hydrolase)
- HAO1 (hydroxyacid oxidase 1)
- INHBC (inhibin subunit beta C)
- KDM8 (lysine demethylase 8 (putative))
- KLKB1 (kallikrein B1)
- LCAT (lecithin-cholesterol acyltransferase)
- LECT2 (leukocyte cell derived chemotaxin 2)
- MAMSTR (MEF2 activating motif and SAP domain containing transcriptional regulator)
- MAT1A (methionine adenosyltransferase 1A)
- MGARP (mitochondria localized glutamic acid rich protein)
- MINDY4B (MINDY family member 4B)
- MMAB (metabolism of cobalamin associated B)
- MOCS2 (molybdenum cofactor synthesis 2)
- MRPL46 (mitochondrial ribosomal protein L46)
- MSMO1 (methylsterol monooxygenase 1)
- NADK2 (NAD kinase 2, mitochondrial)
- NAT2 (N-acetyltransferase 2)
- NDUFAF1 (NADH:ubiquinone oxidoreductase complex assembly factor 1)
- NR5A1 (nuclear receptor subfamily 5 group A member 1)
- NUDT6 (nudix hydrolase 6)
- PGRMC1 (progesterone receptor membrane component 1)
- POR (cytochrome p450 oxidoreductase)
- PRKACA (protein kinase cAMP-activated catalytic subunit alpha)
- REEP6 (receptor accessory protein 6)
- RGN (regucalcin)
- RMDN2 (regulator of microtubule dynamics 2)
- RUNDC3B (RUN domain containing 3B)
- SAR1B (secretion associated Ras related GTPase 1B)
- SCARB1 (scavenger receptor class B member 1)
- SERPINA5 (serpin family A member 5)
- SIAH2 (siah E3 ubiquitin protein ligase 2)
- SIRT4 (sirtuin 4)
- SLC22A10 (solute carrier family 22 member 10 (gene/pseudogene))
- SLC22A25 (solute carrier family 22 member 25)
- SLC27A5 (solute carrier family 27 member 5)
- SLCO1B1 (solute carrier organic anion transporter family member 1B1)
- SLCO1B3 (solute carrier organic anion transporter family member 1B3)
- SOD1 (superoxide dismutase 1)
- SPMIP5 (sperm microtubule inner protein 5)
- STAR (steroidogenic acute regulatory protein)
- SULT2A1 (sulfotransferase family 2A member 1)
- TEX56P (testis expressed 56, pseudogene)
- TKFC (triokinase and FMN cyclase)
- TM7SF2 (transmembrane 7 superfamily member 2)
- TTC36 (tetratricopeptide repeat domain 36)
- TTPA (alpha tocopherol transfer protein)
- UGT2B10 (UDP glucuronosyltransferase family 2 member B10)
- USP30 (ubiquitin specific peptidase 30)
- ZNF275 (zinc finger protein 275)
